Organism: Mus musculus
Source: MSigDB 2026.2.Mm, Mammalian Phenotype Ontology

Members (6):
- Edaradd (EDAR associated via death domain)
- Foxc2 (forkhead box C2)
- Hoxc13 (homeobox C13)
- Hr (Hr, lysine demethylase and nuclear receptor corepressor)
- Prickle1 (prickle planar cell polarity protein 1)
- Twist2 (twist basic helix-loop-helix transcription factor 2)

Set: MP_ABNORMAL_EYELID_CILIUM_MORPHOLOGY
any structural anomaly of the hairs that grow at the edge of the upper or lower eyelid; eyelashes protect the eye from debris and are sensitive to touch, thus providing a warning that an object is near the eye (which is then closed reflexively)
Exact source: MP:0013895
